RBPJL (recombination signal binding protein for immunoglobulin kappa J region like)
Homo sapiens, ChEA3 tissue library, liver

Content: genes co-expressed with the factor in samples of this tissue

Co-expressed genes (300):
GYG1P2, OR11M1P, HELT, RP11-25L5.2, RPL23AP50, RP11-395L14.17, RP11-694I15.7, DAZ1, NDUFB4P9, DNM1P38, UCMA, RP1-200G19.1, UGT2A2, MTND3P1, EXOC7P1, DADB-127H9.10, CASQ2, AC073052.1, XXBAC-BPGBPG34I8.2, RP11-478H16.1, GCNT1P1, RP11-534I8.1, RP11-2H8.3, CITED1, RPL7AP60,
DPY19L2P5, TMEM95, AC002519.6, CFAP141, AC145212.2, GOLGA6L17P, GRIN2D, RP11-295D4.7, AE000658.25, KRT81, CRYBA2, RP13-13A3.1, DAMA-236L13.20, TLX3, TAS2R14, ATP13A1, NCOR2, RP11-478C6.5, LHX5, RP1-102E24.6, SF3A1, AC105052.1, RPS23P10, POM121B, DMRTA2,
RP11-736N17.11, PKD2L2, CEP63, RP11-428O23.1, RP11-554D14.4, RP11-490D19.8, MROH8, CDK5R2, ARHGAP39, NPIPB8, PRAC1, SEC16A, ADRM1, SCRT1, USB1, AF196972.3, CDKN2A, SPDYE8, NOP2, LRRC26, BSN, NDOR1, U2AF1, SCOCP1, HAUS1P1,
UPF1, SNAPC4, TCOF1, TRAV41, SPDYE9, GABRQ, RP11-316J7.4, FSD1L, SCB-64M4.1, HCFC1, PIWIL2, SAP130, BRPF1, SPINK6, RP11-270B14.1, CAV3, ETV7, GAPDHP45, BOLA2P2, RP11-432F4.2, C10orf71, TMEM250, RP11-666O2.4, RP1-20N2.7, MYPN,
GCN1, DDX23, FOXM1, HNRNPA3P9, PRPF8, MED28P1, DHX37, TSSK5P, PCDHGB2, USP5, ZNF287, ZMYND19, CHRNA9, TSSK3, NMNAT2, AF165138.7, HNRNPAB, POLR2A, USP6, SHISAL1, LAS1L, RIMS4, RBISP1, RRP1B, GBX2,
DHX30, AVPR2, RAD51L3-RFFL, CYCSP6, CIZ1, RP11-546B8.6, WDR4, PSMC3IP, KLHDC7B, OR10G2, KMT5AP1, L1CAM, IRAK1, NPM1P2, SIX2, ZNF497, DNAJC11, NTMT1, CAD, GFY, TRAF2, NUFIP1, RUMY3, CDC25B, STIP1,
MYBBP1A, MAGEB6, SENP3, NUP188, RP11-31H15.2, NLGN3, LLNLR-285B5.1, NACC1, DDX49, NSUN2, CSPG5, NSFP1, ABCF1, CHERP, LARP1, TRIM28, SMYD4, SLC7A5P2, CENPB, CTBP2P1, KCNJ12, GPR156, SCAF1, TAF6, PALD1,
PTBP1, RRP1, RP11-849F2.7, SUV39H1, WBP11, GALR2, PSMD3, SETD1B, DHX16, MGAT5B, YBX1, GMEB2, CTXN3, LY6K, HOXC5, EOGT, TEAD4, RP11-304C12.4, TWNK, RP1-7G5.5, ULK1, THAP12P9, SETDB1, GSC2, GATAD2A,
NOTCH1, RRN3P3, RP11-434D2.9, GRIN1, PFAS, ATAD3A, EIF5A, TONSL, RPL8, LONP1, SULT4A1, RP5-1049N15.2, CBX2, RP11-316K19.3, TULP3, DET1, SNRPCP1, RP11-350O14.18, VARS1, CMSS1, KHSRP, RSPH4A, CTD-3148I10.9, PGAM5, GRIN2C,
HCN2, AADACL4, RABL6, NELFB, RP11-588F10.1, KIAA0319, MCIDAS, ASCL3, IFTAP, AP000705.6, SLC12A8, PWP2, CDC42P4, FNDC10, PLEC, CTD-2135J3.4, ATAD3B, PDXK, GPRIN1, NONO, CAMK2N2, AP1B1, SFT2D3, DDX54, GNG13,
NPLOC4, RP11-212D19.4, CH507-42P11.8, ZNF300, PDIA2, RRP12, HMGXB3, RP11-174O3.1, CHRM4, QSOX2, PAX4, BARHL1, EEF1AKMT3, ANKRD13B, NHLH1, SAP25, AC017035.2, HOXC13, KRT7, CDC6, GAS2L1, RP1-85D24.1, ZNF670-ZNF695, MICALL1, LMO1,
SMIM45, ANAPC2, FOXO6, RP3-363L9.1, ASCL4, ENTR1, CTD-2318O12.1, TMEM201, SBF1, PRRC2A, PSME3, RP11-34H11.3, INTS1, PELP1, DLX3, MAGIX, MNT, CTRB1, TJAP1, NEURL1, FXR2, NPY4R2, MIEF1, CACTIN, SPINDOC
